Gene list: cyclin/CDK positive transcription elongation factor complex
Species: Homo sapiens
Database: Harmonizome dataset GO Cellular Component Annotations 2025
Link: http://amigo.geneontology.org/amigo/term/GO:0008024
Set type: cellular component
Association: gene-cellular component associations from curated gene annotations
Measurement: association by literature curation

Genes (8):
- CDK9 (cyclin dependent kinase 9)
- RB1 (RB transcriptional corepressor 1)
- CCNT1 (cyclin T1)
- CCNT2 (cyclin T2)
- CCNK (cyclin K)
- CDK13 (cyclin dependent kinase 13)
- SNW1 (SNW domain containing 1)
- CDK12 (cyclin dependent kinase 12)
